# Kidney Failure

Organism: Homo sapiens
Source: Enrichr library DisGeNET
Set type: genes associated with a disease
Resource: https://www.disgenet.org

Genes (296):
ABCC6 ACE ACSL4 ACTN4 ADAMTS13 ADCYAP1 ADD1 ADIPOR1 ADM AGER AGT AGTR1 AGXT AKR1B1 ALB ALK ALMS1 AMMECR1 ANKS6 ANPEP APOA1 APOA4 APOC3 APOE APOH
APOL1 APRT ATP6AP2 AVPR2 BAZ1B BBIP1 BBS10 BCL2 BGLAP BMP7 BSND C3 CABIN1 CALCA CASP6 CASR CAV1 CBLIF CBLL2 CC2D2A CCL2 CCN2 CCNQ CCR2 CCR5
CD2AP CD6 CD80 CEP290 CFH CFI CHD4 CHI3L1 CHRM3 CLCN5 CLCNKA CLCNKB CLDN16 CLIP2 CNDP1 COL4A1 COL4A3 COL4A4 COL4A5 COL4A6 COQ8B CPT2 CRB2 CTNS CTSA
CUBN CX3CR1 CXCR1 CYBA CYP11B2 CYP24A1 CYP2D6 DACT1 DGKE DLG1 DNASE1L3 DZIP1L EDN1 EGFR EIF2AK3 ELN EPO ERCC6 ERCC8 ETF1 F5 FAH FAM20A FBXO32 FGF23
FLT1 FN1 FRMD3 G6PC1 GATA3 GLA GLB1 GLIS2 GRHPR GSN GTF2I GTF2IRD1 HAGH HAMP HBB HBS1L HGD HIF1A HLA-B HLF HNF1B HOXA13 HP HPRT1 HPS1
HPT HSP90B2P HSPA1A HSPA1B HSPA4 HSPG2 IDH2 IFNA1 IFNA13 IFNA2 IFNG IFT27 IGAN1 IL18 IL1A IL1B IL1RN IL2 IL2RA IL6 INF2 INS INVS IQCB1 ISG20
ITGA3 KCNE5 KCNMB1 KIF3A KIRREL2 KL KLK1 KNG1 LAMA5 LAMB2 LCAT LCN2 LDB1 LDHA LDLR LEP LIMK1 LMX1B LPA LRIG2 MAFB MBL2 MEFV MEN1 MIR499A
MLXIPL MMACHC MME MMP2 MMP24 MMP9 MPO MPV17 MRPS7 MSH2 MSX2 MT-CO1 MT-CO2 MT1A MT2A MTHFR MTRF1 MUC1 MUL1 MYB MYH9 MZB1 NLRP3 NOS3 NOTCH2
NOX4 NPHP1 NPHP3 NPHS1 NPHS2 NR3C2 NR4A3 NXPH1 OCRL PARP1 PAX2 PGAM2 PGF PHEX PKD1 PKD2 PKHD1 PLAU PLG PNPLA6 PODXL PPARG PPARGC1A PRKN PRPS1
PTGS1 PTGS2 PTH RAC1 RAPGEF5 RASSF1 REG3A REN RENBP RFC2 RHCG RMND1 RPGRIP1L RUNX2 SALL1 SCARB2 SCNN1B SCNN1G SCT SDC1 SDC2 SDCCAG8 SEMA3A SERPINC1 SERPINE1
SGK1 SHPK SIX5 SLC17A5 SLC22A2 SLC2A6 SLC2A9 SLC34A1 SLC34A2 SLC37A4 SLC39A8 SLC3A1 SLC7A7 SLC7A9 SLC9C1 SLCO4C1 SMARCAL1 SOX18 STAT4 STX2 SUCNR1 TAM TBL2 TBXA2R TGFB1
THBD TIMP1 TLR2 TLR4 TMEM260 TMEM67 TNF TP53 TRPC6 TSC1 TSC2 UMOD UTS2 VDR VEGFA VWF WDR19 WDR73 WNK4 WT1 ZNF592
